TG(18:1(9Z)/22:1(13Z)/20:2n6)
Homo sapiens, Harmonizome dataset HMDB Metabolites of Enzymes

Link: http://www.hmdb.ca/metabolites/HMDB49968
Set type: metabolite
Association: protein-metabolite associations by manual literature curation
Measurement: association by literature curation

Genes (34):
APOA1, APOA4, APOA5, APOB, APOC3, APOE, CD36, CEL, CES1, CETP, CPT1A, CPT1B, CPT2, DGAT1, DGAT2, LIPA, LIPC, LIPE, LIPF, LIPG, LPL, MGLL, MOGAT1, MOGAT2, MOGAT3,
MTTP, P4HB, PLB1, PNLIP, PNLIPRP1, PNLIPRP2, PNPLA3, PNPLA4, SLC27A1
